PMC9538974-JCB 202111137 TableS3.xlsx-AD16 EX527 Up Genes GO BP-Unnamed 145
Homo sapiens, Enrichr library Rummagene signatures

Study: PMC9538974
Set type: gene sets mined from supplementary tables of open-access papers
Resource: https://rummagene.com/

Labelled up (13):
- CACNB3 (calcium voltage-gated channel auxiliary subunit beta 3)
- CCN5 (cellular communication network factor 5)
- GNS (glucosamine (N-acetyl)-6-sulfatase)
- INSIG1 (insulin induced gene 1)
- ITPRIP (inositol 1,4,5-trisphosphate receptor interacting protein)
- MCTP1 (multiple C2 and transmembrane domain containing 1)
- MGAT5 (alpha-1,6-mannosylglycoprotein 6-beta-N-acetylglucosaminyltransferase)
- SLC16A9 (solute carrier family 16 member 9)
- SPG11 (SPG11 vesicle trafficking associated, spatacsin)
- STK4 (serine/threonine kinase 4)
- SZT2 (SZT2 subunit of KICSTOR complex)
- TBC1D16 (TBC1 domain family member 16)
- ZNF106 (zinc finger protein 106)
